Organism: Homo sapiens
Source: ChEA3 tissue library, muscle
Content: genes co-expressed with the factor in samples of this tissue

Co-expressed genes (300):
PMM1, RPL29P19, MANBAL, SELENOM, IFT52, IFI27L2, RPL28, ANKRD13C-DT, GLMP, RABAC1, TCTN3, DRC10, CSTB, VKORC1, AP3S1, TRIP6, ERGIC3, S100A11, FTL, APRT, GEMIN8, SSR2, RAB34, CASTOR1, APOBEC3C,
DPM2, SEC61B, BACC1, RAB13, PGLS, SSR4, TALDO1, NMRAL1, BAX, NRM, TAX1BP3, RPLP2, LDOC1, RPL39P36, ZNF581, SWI5, CHST14, NPC2, SELENOF, CD99, TBPL1, LAPTM4A, RPS17, FBXO17, NUDT5,
TCEAL9, EVA1B, BAD, TAGLN2, R3HDM2P2, CHID1, TMEM35B, SLC29A3, FAM174C, SERF2, MEA1, DPAGT1, BUD31, RPLP0, MESD, ATP6V0E1, EFEMP2, RPP40, AGTRAP, TXN, FEZ1, TMEM243, IFITM2, DAP, CNIH1,
ZNF670, RPL23AP49, PPIB, BRK1, AC087650.1, RPL13A, DCTD, RPL19, RGS19, PRRT1, CHST7, SLC10A3, MARVELD1, TTC8, CLTA, TMEM208, PRR13, RPL15, RPL23AP46, ADH5, TXNDC12, RRAS, TMEM179B, BDH2, RPL10,
CUTA, DYNLL1, CLEC11A, MED19, RPS27, G6PD, BTG3, SHKBP1, PEPD, C11orf98, ARL3, TMEM216, KDELR1, ERP44, PTMS, SLC1A5, UBA52, TM2D2, AC098592.6, PDZD11, RPL36, NANOS3, C14orf119, RGS10, MTX1,
TMEM54, RPS4XP20, SHISA5, UBE2I, RPL23AP20, SCPEP1, EMP3, IFITM3, SRI, RPL27A, SH3GL1, S100A10, CTA-963H5.5, ATOX1, HAUS1, RPL11, NXT1, BASP1, POLR2G, DAD1, S100A3, TLCD1, RPL12P2, CASP6, TSPAN4,
NOB1, POLR2H, PSMG2, ARHGDIA, SNRPD2, RP11-140L24.3, DGUOK, RP11-221H10.2, RPL8P2, TMEM98, REXO2, GLT8D1, RNPEP, SPTSSA, DAXX, RPL17P43, OSTC, SYDE1, CLIP3, EEF1A1P34, TBCA, CTA-253N17.1, RP11-536C10.1, CNN2, SERP2,
MGST1, RPL3P12, RNASEK, MGAT1, RP11-419N10.5, FKBP7, CDC42EP5, RNF26, RP11-435P24.2, FAM86C2P, RPL35A, GNAI2, CCDC137, AC027612.6, BTF3P14, ERP29, GBA1, RPL31, TRAF7, AP2S1, TM9SF1, NTF3, SNAPC2, SUMO2, VAT1,
ARPC3, MYDGF, SDF2, RP4-756H11.5, OST4, DYNLRB1, RP11-166B14.1, RCE1, MCTS1, RPL5P6, NGF, RPS12, C17orf100, HEBP1, DYNLT2B, TSEN34, S1PR2, PGD, RPL36AP51, HPS1, FMO4, TSNAXIP1, TNFRSF1A, RPL7, ZYX,
TPST1, COL6A2, AC069154.4, MMP17, RP11-79E3.1, PEF1, RPS8P10, SH3BGRL3, TRPV4, DERL2, RP11-10F11.4, PAQR7, AK8, DRAM2, RPS12P28, CD81, RAB32, AKR1A1, TSACC, GNA12, CH17-13I23.3, LOXL1, TXNP1, NAT1, RP11-191L9.5,
FAM32A, PCOLCE, TMEM254, ETHE1, LGALS1, RP11-1046B16.1, NUDT1, NUMBL, RP11-524O24.2, CNPY4, MYL12B, RPL12, PRDX4, PDCD6, CTD-2410N18.1, SLC75A1, TMSB4X, TOR1A, MTHFD1L, CARD16, CDC42EP2, PRAF2, NAALADL1, MAPK7, CRTAP,
NR2C2AP, GPX1, TFE3, MXRA8, RP11-302F12.1, RP11-591L14.1, GLT8D2, CORO1B, PIERCE1, DPCD, RPS27A, COMT, RP11-317G22.2, UXT, FUCA2, KB-1582A10.1, RPL10A, SMAGP, RPL23AP16, CREB3L1, RAB5C, SGSH, SF3B5, WDR54, RP11-555K12.2

Transcription factor: ETV2 (ETS variant transcription factor 2)
